Organism: Drosophila melanogaster
Source: Gene Ontology annotations
Aspect: biological process
Evidence codes: IEP expression pattern; IMP mutant phenotype; TAS traceable author statement

Genes annotated directly (7):
- lark (lark): involved in, TAS PMID:12626480
- br (broad): involved in, IEP PMID:12464428
- mir-8 (mir-8 stem loop): involved in, IMP PMID:17923093
- alien (alien): involved in, IMP PMID:10531038
- Eh: involved in, TAS PMID:11179818
- Smyd4-2 (SET and MYND domain containing, class 4, member 2): involved in, IMP PMID:18714374
- raptor (raptor): involved in, IMP PMID:25866192

Further genes annotated to more specific terms (7):
CkIIbeta Clk cyc disco Pdf per tim

GO term: eclosion
The emergence of an adult insect from a pupa case.
Identifier: GO:0007562
Parent terms: is a organism emergence from protective structure; part of multicellular organism development
Child terms with annotated genes: eclosion rhythm (8)
